PMC2854285__F1
Homo sapiens, Harmonizome dataset PFOCR Pathway Figure Associations 2024

mTOR and cancer: many loops in one pathway (Pathway Figure Optical Character Recognition, )

Study: PMC2854285
Link: https://pfocr.wikipathways.org/figures/PMC2854285__F1.html
Set type: pathway
Association: protein-pathway associations extracted from figures in published literature
Measurement: association by literature curation

Genes (9):
TSC1, PDK1, PTEN, RICTOR, BAD, MTOR, TSC2, RHEB, DEPTOR
